DSCAM (Homo sapiens): relations recorded in curated interaction databases

DSCAM interacts with ACO1 (IntAct) [PMID 35914814]; ACTN1 (IntAct) [PMID 35914814]; ACTN4 (IntAct) [PMID 35914814]; AFDN (IntAct) [PMID 35914814]; AGO2 (BioGRID) [PMID 32379981]; AMOTL2 (IntAct) [PMID 35914814]; AP2A1 (IntAct) [PMID 35914814]; AP2B1 (IntAct) [PMID 35914814]; APC2 (IntAct) [PMID 35914814]; ARCN1 (IntAct) [PMID 35914814]; ARIH2 (IntAct) [PMID 35914814]; ARL8B (BioGRID) [PMID 35844135]; ASTN1 (IntAct) [PMID 35914814]; ATP5F1B (IntAct) [PMID 35914814]; ATRX (IntAct) [PMID 35914814]; BFSP1 (IntAct) [PMID 35914814]; BICD1 (IntAct) [PMID 35914814]; BTBD1 (IntAct) [PMID 35914814]; CADPS (IntAct) [PMID 35914814]; CAMK2A (IntAct) [PMID 35914814]; CAP2 (IntAct) [PMID 35914814]; CEP63 (IntAct) [PMID 35914814]; CFAP91 (IntAct) [PMID 35914814]; CIAO2B (IntAct) [PMID 35914814]; CIT (IntAct) [PMID 35914814].
DSCAM interacts with CLTC (IntAct) [PMID 35914814]; CLU (IntAct) [PMID 35914814]; COG1 (IntAct) [PMID 35914814]; COG4 (IntAct) [PMID 35914814]; COPS5 (IntAct) [PMID 35914814]; CPNE5 (IntAct) [PMID 35914814]; CRTAC1 (IntAct) [PMID 35914814]; CSNK2B (IntAct) [PMID 35914814]; CTNNB1 (BIND) [PMID 15304487]; CUL9 (IntAct) [PMID 35914814]; CXXC5 (IntAct) [PMID 35914814]; DENND4A (BIND) [PMID 14980218]; DIP2A (IntAct) [PMID 35914814]; DLG1 (IntAct) [PMID 35914814]; DLG2 (IntAct) [PMID 35914814]; DLG4 (IntAct) [PMID 35914814]; DNAJA2 (IntAct) [PMID 35914814]; DPYSL2 (IntAct) [PMID 35914814]; DST (IntAct) [PMID 35914814]; DYNC1H1 (IntAct) [PMID 35914814]; DYRK1A (IntAct) [PMID 35914814]; E2F4 (BIND) [PMID 15525513, 15782160]; EEF2 (IntAct) [PMID 35914814]; EIF3C (IntAct) [PMID 35914814]; ENC1 (IntAct) [PMID 35914814].
DSCAM interacts with ESR1 (BIND) [PMID 15304487, 15345050, 16009131]; EYA3 (IntAct) [PMID 35914814]; FLNB (IntAct) [PMID 35914814]; FOXA1 (BIND) [PMID 16009131]; GFAP (IntAct) [PMID 35914814]; GFPT1 (IntAct) [PMID 35914814]; GLUL (IntAct) [PMID 35914814]; GNPTAB (IntAct) [PMID 35914814]; GPRASP1 (IntAct) [PMID 35914814]; GUF1 (IntAct) [PMID 35914814]; H3-4 (BIND) [PMID 15680324]; H4C1 (BIND) [PMID 15345777]; H4C11 (BIND) [PMID 15345777]; H4C12 (BIND) [PMID 15345777]; H4C13 (BIND) [PMID 15345777]; H4C14 (BIND) [PMID 15345777]; H4C15 (BIND) [PMID 15345777]; H4C16 (BIND) [PMID 15345777]; H4C2 (BIND) [PMID 15345777]; H4C3 (BIND) [PMID 15345777]; H4C4 (BIND) [PMID 15345777]; H4C5 (BIND) [PMID 15345777]; H4C6 (BIND) [PMID 15345777]; H4C8 (BIND) [PMID 15345777]; H4C9 (BIND) [PMID 15345777].
DSCAM interacts with HEATR6 (BIND) [PMID 16009131]; HLA-A (IntAct) [PMID 35914814]; HNRNPF (IntAct) [PMID 35914814]; IFT122 (IntAct) [PMID 35914814]; IFT88 (IntAct) [PMID 35914814]; INTS8 (IntAct) [PMID 35914814]; IQGAP1 (IntAct) [PMID 35914814]; IST1 (IntAct) [PMID 35914814]; KALRN (IntAct) [PMID 35914814]; KCNN1 (IntAct) [PMID 35914814]; KDM4C (IntAct) [PMID 35914814]; KHDRBS1 (IntAct) [PMID 35914814]; KIF21A (IntAct) [PMID 35914814]; KIF3A (IntAct) [PMID 35914814]; KIF5A (IntAct) [PMID 35914814]; KIFC3 (IntAct) [PMID 35914814]; KLHL4 (IntAct) [PMID 35914814]; KPNB1 (IntAct) [PMID 35914814]; KRT222 (IntAct) [PMID 35914814]; KRT83 (IntAct) [PMID 35914814]; LARS1 (IntAct) [PMID 35914814]; LDB1 (IntAct) [PMID 35914814]; LGR4 (BioGRID) [PMID 24639526]; LIMK1 (IntAct) [PMID 35914814]; LMO2 (IntAct) [PMID 35914814].
DSCAM interacts with LNX1 (IntAct) [PMID 35914814]; MACF1 (IntAct) [PMID 35914814]; MAGI2 (IntAct) [PMID 35914814]; MAGI3 (IntAct) [PMID 35914814]; MAP3K11 (IntAct) [PMID 35914814]; MAP4K4 (IntAct) [PMID 35914814]; MAT2A (IntAct) [PMID 35914814]; MED1 (BIND) [PMID 15989967]; MED11 (BIND) [PMID 15989967]; MED19 (BIND) [PMID 15989967]; MED21 (BIND) [PMID 15989967]; MED25 (BIND) [PMID 15989967]; MERTK (IntAct) [PMID 35914814]; METAP1 (IntAct) [PMID 35914814]; METAP2 (IntAct) [PMID 35914814]; MITD1 (IntAct) [PMID 35914814]; MNAT1 (IntAct) [PMID 35914814]; MORF4L2 (IntAct) [PMID 35914814]; MPRIP (IntAct) [PMID 35914814]; MTA3 (IntAct) [PMID 35914814]; MTMR10 (IntAct) [PMID 35914814]; NAPA (IntAct) [PMID 35914814]; NAPB (IntAct) [PMID 35914814]; NCK1 (IntAct) [PMID 35914814]; NEFL (IntAct) [PMID 35914814].
DSCAM interacts with NEFM (IntAct) [PMID 35914814]; NF2 (IntAct) [PMID 35914814]; NOMO2 (IntAct) [PMID 35914814]; NUP43 (IntAct) [PMID 35914814]; PADI4 (BIND) [PMID 15345777]; PAK1 (HPRD) [PMID 15169762]; PAX6 (IntAct) [PMID 35914814]; PDE4DIP (IntAct) [PMID 35914814]; PDLIM5 (IntAct) [PMID 35914814]; PIH1D2 (IntAct/BioGRID) [PMID 32296183]; PLEC (IntAct) [PMID 35914814]; POLDIP2 (IntAct) [PMID 35914814]; POLR2A (BIND) [PMID 15899964, 16009131]; POLR3B (IntAct) [PMID 35914814]; PPP1R16B (IntAct) [PMID 35914814]; PRPF8 (IntAct) [PMID 35914814]; PSMD2 (IntAct) [PMID 35914814]; PTPN13 (IntAct) [PMID 35914814]; RAPGEF4 (IntAct) [PMID 35914814]; RBL2 (BIND) [PMID 15525513]; RCBTB1 (IntAct) [PMID 35914814]; RILPL1 (IntAct) [PMID 35914814]; ROBO1 (IntAct) [PMID 35914814]; RTL10 (IntAct) [PMID 35914814]; RUFY2 (IntAct) [PMID 35914814].
DSCAM interacts with RUFY3 (IntAct) [PMID 35914814]; S100A10 (IntAct) [PMID 35914814]; SACS (IntAct) [PMID 35914814]; SDHA (IntAct) [PMID 35914814]; SEMA4D (IntAct) [PMID 35914814]; SEPTIN2 (IntAct) [PMID 35914814]; SGSM3 (IntAct) [PMID 35914814]; SHTN1 (IntAct) [PMID 35914814]; SIPA1L1 (IntAct) [PMID 35914814]; SKIL (IntAct) [PMID 35914814]; SOS2 (IntAct) [PMID 35914814]; SP1 (BIND) [PMID 14980218]; SPTBN1 (IntAct) [PMID 35914814]; STAG1 (IntAct) [PMID 35914814]; STAT3 (IntAct) [PMID 35914814]; SUPT5H (IntAct) [PMID 35914814]; SUPV3L1 (IntAct) [PMID 35914814]; SYNE1 (IntAct) [PMID 35914814]; SYNGAP1 (IntAct) [PMID 35914814]; TAF1 (BIND) [PMID 15899964]; TARS3 (IntAct) [PMID 35914814]; TFIP11 (IntAct) [PMID 35914814]; TP53 (BIND) [PMID 14980218]; TRIM37 (IntAct) [PMID 35914814]; TRIP11 (IntAct) [PMID 35914814].
DSCAM interacts with TTC17 (IntAct) [PMID 35914814]; TTC7B (IntAct) [PMID 35914814]; UBA3 (IntAct) [PMID 35914814]; UQCRC1 (IntAct) [PMID 35914814]; USP11 (IntAct) [PMID 35914814]; VIM (IntAct) [PMID 35914814]; VPS54 (IntAct) [PMID 35914814]; WARS1 (IntAct) [PMID 35914814]; WASHC4 (IntAct) [PMID 35914814]; WDR13 (IntAct) [PMID 35914814]; WDR59 (IntAct) [PMID 35914814]; XRN2 (IntAct) [PMID 35914814]; ZBTB43 (IntAct) [PMID 35914814]; ZBTB47 (IntAct) [PMID 35914814]; ZNF202 (IntAct) [PMID 35914814]; ZNF365 (IntAct) [PMID 35914814].